JUN (Jun proto-oncogene, AP-1 transcription factor subunit) (part 3 of 11)
Homo sapiens, GTRD 20.06

Method: at least one ChIP-seq meta-cluster of the factor in the promoter, -1000 to +100 bp from the transcription start site

Bound genes, continued:
MOSPD2, DRD1, CRABP2, KCTD3, MOB3C, RPS17P15, MIR4307HG, PDZK1, SRP72P2, CCDC150, ENSG00000259562, RPSAP1, NEK7, ENSG00000225928, AC011510.1, TDRP, DIPK2A, ENSG00000233200, ZBTB38, ADAT1, AC099550.1, RN7SKP51, LMLN, LINC00161, PFN4,
RBMY2JP, ANXA1, ADCYAP1R1, PDYN-AS1, RNA5SP372, RPS2P10, PPP1R14B-AS1, CTSF, NRSN2-AS1, ENSG00000229766, E2F1, ENSG00000238042, MYO1B, AL391704.2, ENSG00000271400, WDR83OS, AC113146.1, PHLPP2, MRM3, KANSL1-AS1, ENSG00000259367, ENSG00000233730, ENSG00000275693, RPL5P24, EGLN2,
ZNF770, GLTP, AP000936.1, LINC01293, TRAFD1, PSMC1P8, NHSL3, CYTL1, KLB, AC018761.4, RNU7-187P, ENSG00000225728, CENPVL3, MIR4705, AL359643.2, PABPC4L, EVA1B, RBM34, SACK1A, ENSG00000260776, LOC105378482, TRIM44, RPS15AP32, STXBP5L, AC027796.1,
ME1, CHRM3, WNT10B, H2AC21, PLXDC1, PTENP1, ENSG00000233820, PRDM2, SEC61G, ENSG00000272269, LPCAT1, DDX24, FAM234A, AL158847.1, KDM7A-DT, MTNAP1, ZNF764, ENSG00000227243, SLCO3A1, H4C6, AC078880.1, INVS, CLEC1A, KCTD10, ZC3HC1,
SUMO2P12, ENSG00000272259, MITF, H3C9P, TRAJ34, ZNF25-DT, MIR1298, ENSG00000279767, DNAI4, RAB12, AL691459.1, AC018761.3, AC105219.3, AC008780.1, MIR1250, ENSG00000279431, RPS27P30, AC009486.1, LY6E, ATG9B, KRTCAP3, KRT17, SOX1, ZNF773, H2BP1,
ENSG00000226900, ARHGEF19, LOC124905067, AC074138.1, NECTIN2, SERPINF1, LINC01116, AC103702.1, RNU6-365P, TMEM175, ENSG00000272387, AC099684.3, NBAS, SLC41A1, ENSG00000241439, RPL18A, LINC01962, ENSG00000269680, SCAPER, PREB, HEATR5A-DT, ATG13, ENSG00000216621, ENSG00000255104, OAS2,
IGSF21, WAPL-DT, SMIM26, OAZ1, PEX3, TOMM22, DRD4, DGKQ, TGOLN2, AC026401.1, ENSG00000279114, LOC400026, LOC124900322, USP19, AL357033.1, AFF4, PCOLCE-AS1, ISLR, RPS27AP6, LRRC71, ENSG00000279010, TRAPPC12, SLC30A5, LOC124903567, HTATIP2,
SHTN1, METAP1D, SCARF2, CALHM2, ENSG00000235469, SFMBT1, ENSG00000252410, SESTD1, EMCN, ENSG00000279841, AC105206.1, COPS8, AC127521.1, NFRKB, STARD13-AS, LOC124903852, FAR2P3, MIR3921, HSPA4L, CCNE1, ENSG00000251357, MIR148B, AC012307.1, ENSG00000279409, DYNLRB2,
F2RL3, ENSG00000242147, KCTD2, RPL35AP, RN7SL760P, PSMD6-AS1, H2BC6, LINC00540, CLCNKA, AQP11, ENSG00000258590, NSUN7, KLHL38, ENSG00000260341, TUBA4B, KLF2-DT, SSMEM1, RNU6-1256P, KREMEN2, ARID4A, ENSG00000217897, FAHD1, LAPTM4B, NHS, SUMO1,
MEF2C-AS1, REXO2, LINC02944, QSOX2, CHRNA1, AFG1L, GCNT1, WWC1, GNB1, NPAS2, ZEB2, SEC22B, ENSG00000255329, AC062015.1, RNF185, GPR78, IKZF1, SNRPD2, RNA5SP298, LINC01625, SPR, NT5DC3, CDH5, CLEC20A, TRAV40,
SAMSN1, DLX5, ENSG00000279447, CYP2E1, AC009087.1, ANXA10, HMOX2, RAD51AP1, ENSG00000177822, SPCS2, PGM3, ENSG00000248652, AC097461.1, ENSG00000214999, ENSG00000257489, ENSG00000257332, ENSG00000213016, PYROXD1, OPN1SW, LINC01531, CALCRL, MPC2, ENSG00000230061, ZNF135, AC034102.6,
MTMR11, PRAM1, SCAP, POLR1C, TEC, TMEM229A, DDX10, ENSG00000243440, STT3A, MTCO1P15, AL604028.1, ENSG00000283686, LOC105377155, MT-CO1, ACTR3B, CRB3, ADD3, CCHCR1, ENSG00000223646, CCT8, PZP, AL133346.1, TRIM29, MPZ, GOSR1,
GLRX3, LOXL2-AS1, RPL9, ENSG00000227971, PSG10P, EYA1, SLC25A14, VWA5A, PRIMPOL, FAM86DP, CHSY3, GRIPAP1, EDC4, ABCC11, HTR3A, CA12, HNRNPA1, NPAP1, PHOX2A, ENSG00000235083, ENSG00000280233, JPX, CHRM4, SDHAF2, RPS29P26,
MEIOB, MIR6133, BAZ1A, ENSG00000106540, THOP1, ENSG00000278822, AC124893.1, PHLPP1, ENSG00000225234, ENSG00000229155, GPAM, LURAP1L-AS1, ENSG00000167774, LOC105375635, ENSG00000242602, MIR4432HG, GPR146, ZFP37, DEAF1, NISCH, PPM1K, WDR48, LINC01005, ZNF737, LOC105372146,
RNA5SP432, ITGB1, AUNIP, SLC25A3P1, FAM111A, BDNF, EPIC1, ANXA9, AC007540.1, MEGF9, AP000424.2, RANBP1, NAPSA, AL031663.3, LINC01558, CINP, CYBA, PHF24, ENTPD3, CSPP1, LINC02043, NKX2-1, SNTG2, BECN1, RPL21P74,
TRAPPC1, OPN3, RPL17P35, GVQW3, AL731577.2, SNORD25, SNORD100, IGF1R, ENSG00000256803, LOC729654, FLYWCH2, BALR6, RASL10A, LINC03126, AL162311.3, ENSG00000273167, IL21R, CD3G, MIS18BP1, TRBC2, ORMDL1P1, ENSG00000280247, TNFRSF19, NMUR1, CLIC5,
RAB17-DT, ZNF816-ZNF321P, POLR2B, DFFBP1, AC011445.2, ATF7-AS1, SLC25A43, FLRT2, PYM1, APLN, ENSG00000234575, C12orf75, CCT7, ENSG00000230718, LOC124904701, NFIB-AS1, EPHX1, SRSF5, MT1E, CARMIL2P1, FAM66C, RBMX2P1, ABHD14B, ENSG00000256717, FOXJ3,
ENSG00000196295, WIPF2, IL17RB, SPRY1, TP53I3, LINC01429, AC018653.1, GALNT18-AS1, ENSG00000168129, PXN, CSRP2, SNORD13, C9orf85, AC090206.1, AL669970.2, ENSG00000269242, SMPD1, MAK, STAM, LINC01739, NUMA1-AS1, ENSG00000230290, AKAP10, AC004825.2, MELK,
HOXB6, CSE1L-DT, MATN1, AC005746.2, RPS20P30, AL031674.1, AL031670.1, DNAAF4, SSPN-AS1, ENTPD3-AS1, FER1L5, VAV3, METAP1, ENSG00000276548, DYRK4, DNAJB9, C7, SNORA41B, PCBP3, ENSG00000249071, ATP6V0C, ATP6V1H, AC097381.3, IGLV6-57, TAS1R3,
UBE2H, NDC1, ENSG00000254780, EDNRB, ENSG00000279095, MYG1, CDKL4, LHFPL3-AS1, ENSG00000168852, AC015727.1, YAF2, TACR2, ITGB5, CYP11A1, EMB, SLC1A2-AS1, C5orf58, KRTAP5-8, CR559946.1, RBBP7, RPLP1P13, ENSG00000150526, ENSG00000233672, ENSG00000262031, ENSG00000149557,
APOBR, LOC124906685, RHOT1, ENSG00000278863, RAPGEFL1, SERPINA3, HSPA8, ENSG00000268193, ENSG00000268614, AKAP19, TNFRSF8, COLCA1, ATP6V1B2, ADCY6-DT, LCK, ENSG00000238013, ENSG00000213904, TBXAS1, ASB6, ARL3, MIDN, TCEAL8, SAMSN1-AS1, SNORD3P1, GBP5,
ENSG00000272663, RNF180, ENSG00000243501, UHRF1, RNU1-155P, ENSG00000227245, SMCR8, STK32B, UFSP2, MIR4488, HIC2, APEX1, GPR158-AS1, AC124944.1, SPTAN1, TRPC7, PEG13, RPS25, ENSG00000214106, ENSG00000258384, LRRN3, RP9P, RAB34, KCTD9, ENSG00000258677,
AP001172.1, ENSG00000259053, MIR3126, CST7, ENSG00000254973, SEPTIN1, KLHL10, SULT2A1, AC087521.3, LY75, RTKN2, DUSP7, CADPS, OTUD3, SLC38A4, ADGRF4, STAT6, ENSG00000278941, RNU7-54P, LRRC37A17P, LENG8-AS1, DLK2, RN7SL444P, AC025887.1, ENSG00000246334,
RPS3A, CABCOCO1, FBF1, CHAMP1, PLK4, ENSG00000279066, HAAO, UACA, FOXP1, ENSG00000234571, AC091965.1, ZNF252P-AS1, ACTBL2, AL137798.1, ENSG00000231467, TBX21, BCR, ARL5A, AC005162.2, BCHE, SRRT, LINC02723, FAM174A, NRSN2, SPMAP2L,
RALGDS, DUSP26, ENSG00000254680, ENSG00000259450, NBPF19, SRP9, NHERF2, RNU6-1299P, SERPINE3, FBXL2, ENSG00000261635, AC008805.2, IL4I1, DSTNP3, SLC7A5P1, NECAB1, ENSG00000271600, CEP70, ZNF432, SPIN1, SEZ6L2, CACNA1E, RNVU1-3, FHOD1, DNAJB12,
ANP32AP1, ENSG00000249116, MACC1-AS1, SLC17A4, ISM1, ENSG00000255234, HEMK2, PCDHB3, TANGO6, ANKRD35, LOC105377366, LOC105377543, SLC36A3, CRYGB, KIF21A, LERFS, ANKRD18B, DPP6, RNASEH1-DT, PIGP, AC147067.1, PPFIA2-AS1, CTSBP1, ENSG00000261303, NPTX1,
ENSG00000255311, NDUFV2, AC093249.2, INPP4B, ENSG00000237118, LARP4B, SLC25A29, FAM114A2, PI16, SEPTIN8, ENSG00000255517, ENSG00000255059, AC113391.1, ENSG00000213644, ENSG00000266824, ASGR2, RHOF, CDH22, RN7SKP92, TRAV13-1, AC008735.2, AC007029.1, CPEB2, ALOXE3, ENSG00000225370,
LYAR, ASS1, CAMK2N2, ENSG00000235013, ENSG00000234999, PRPF39, DPY19L3-DT, ENSG00000174715, KHDRBS1, PPARA, ENSG00000234476, AC082651.4, OAZ2, JRKL, ENSG00000236936, ASPRV1, APBB2, PADI6, ENSG00000241690, ING3, MIR211, AC011595.2, LINC02545, GPR83, ELL2,
HDHD5-AS1, RPL37A-DT, PPFIBP1, NOL4, TRAV36DV7, CLDN14-AS1, NTSR1, AC113418.1, LOC100419293, SNORD17, AIRIM, ENSG00000237646, RN7SL728P, SLC35F5, RPS2P34, LINC02200, CFLAR-AS1, CTNS, BNIP5, NOSIP, ALG10, PCMTD2, ENSG00000283445, LINC00639, FHIP1A,
ROR1-AS1, ENSG00000259755, RNU6-845P, ZNF736, AP006623.1, LINC00629, LMO4, NME3, SMG1, ZCWPW1, FAM157D, ENSG00000226853, AP2M1, ENSG00000234690, SOX5, ERG, MMP3, SOWAHC, ENSG00000231304, ENSG00000269019, LRAT, MIR125B1, SLC1A2, ENSG00000279601, SP5,
RNA5SP486, TEDC1, FYN, AC084211.1, LINC00870, HOXA10-HOXA9, AC108863.2, TMEM106A, SEPTIN7P9, AC009320.1, GBP2, SRGAP2B, SNHG10, LINC01353, MRNIP, SNORA58B, AL355482.1, ENSG00000228081, SH3GLB1, ZNF460, ENSG00000279097, PRKCG, AC034238.2, PPP1R42, AC127024.4,
CYYR1, AL353803.4, AC124290.2, ABHD17B, SMS, AC022098.2, GRIN2D, ENSG00000271340, GALNT10, PRTG, ENSG00000254727, NFE2L1, STRBP, ENSG00000256643, PLA2G2A, LOC105376944, MTMR2, ENSG00000251334, ELOVL6, SEPTIN9-DT, N4BP2L1, ENSG00000253413, AL024497.1, VPS52, SLITRK3,
CDC123, MT-TY, ENSG00000279605, AL590302.1, MTOR, ENSG00000227175, MIR4665, CXCL16, WWTR1, GRN, CHN1, UBE2R2-AS1, HELB, ZSCAN32, GNG11, ENSG00000271048, ENSG00000278708, SHLD1, MIR193BHG, NSD1, FAM218A, RNA5SP411, MYOCOS, LINC02210, PROSER1,
MIR7976, ARHGEF19-AS1, AC006076.1, SLC28A3, AC013403.2, PCLO, LINC00355, TSPAN14, BLCAP, LINC01159, AL160313.1, AC022087.1, ENSG00000259669, H2BC17, EIF3I, AC010761.5, AC025283.2, TLL1, LOC101927825, COA1, PJVK, CRACR2A, MYLK3, AURKAIP1, GJA9,
ENSG00000251508, PATL2, ENSG00000232342, AGTRAP, EIF1AD, AC126178.1, MMUT, PACS2, MMP2, ENSG00000275069, ARMH4, MIR30A, PTPN2, H1-1, ENSG00000280042, TBX2, BCL2L13, LNCATV, HAS2-AS1, AL592071.1, ENSG00000237301, TVP23B, AC108142.1, SEMA6D, ANKRD50,
VPS37D, DGUOK, IFT25, AL592424.1, LSM14B, ENSG00000236409, AL161729.2, AL512791.1, ZNF69, AC135050.4, WDR44, NOMO3, PURA, P2RY8, AC004584.3, ENSG00000271013, HRCT1, SLC14A1, CERKL, ENSG00000250247, CALML3, ENSG00000250658, BTN3A1, ERICH6-AS1, TRERF1,
LINC02524, AP005264.3, PITX1-AS1, KIF3C, CNTNAP3B, CDRT15P3, ENSG00000279683, KITLG, OXSM, XYLT2, AL138831.2, L3MBTL2, ENSG00000267519, ENSG00000227702, RREB1, MED14, AL137027.1, SNX15, ATP5F1C, RGL2, ENSG00000258404, PTTG1, RN7SL57P, ENSG00000259717, RCCD1,
ENSG00000276141, TIMM50, ARL14EPL, MEAF6, SNAP23P1, TNFSF9, AC078778.1, LOC100421658, LMAN2L, RTL10, PRR12, DALRD3, MAPK10-AS1, AL161725.2, CHDH, AC005592.1, AL139118.1, SLC5A11, NOP35P1, CAPN9, ENSG00000225226, TM6SF1, BX539320.1, LOC105369911, HTRA1,
WFIKKN1, GPT, GOSR2, SYCE2, ZBTB40, RTBDN-AS1, MGARP, SIRT4, ENSG00000273345, PPP2R2A, ACD, ENSG00000254279, PRR16, NANOGP6, ENSG00000234961, NCK2, ZNF415, RAB27A, CDKN2A, AC009166.1, AP4S1, MAPK8IP1, ENSG00000230092, ENSG00000279075, HHIP-AS1,
NUMA1, GPC6, S100A4, HK2-DT, CD99P1, ZNF608, CERCAM, TDRKH, PELI2, AC080013.5, FRMD6-AS1, FRMD6, THSD7B, ENSG00000248229, DUSP12, ECHDC1, MKRN2OS, ENSG00000277831, ENSG00000228352, ENSG00000237553, FOXB2, ENSG00000249786, AC068790.9, ENSG00000259720, GCG,
AC109492.1, ENSG00000273372, PSMB11, AL031773.1, ITSN1, ENSG00000274547, ENSG00000256151, ENSG00000176659, AL033384.1, CDH4, AQR, ENSG00000259195, RPL17P30, ENSG00000277035, DAB2, LTV1, GPR15, AMMECR1L, CLCA2, ENSG00000227038, ZNF546, CCDC154, RELN, SLC7A8, SRRM3,
RN7SKP161, TMEM198B, HGS, LINC01619, ENSG00000280136, UGT2B7, C1GALT1C1L, ENSG00000277324, TIMM22, ENSG00000266282, ENSG00000262678, FREM1, GPAT4, YIPF6, SNORD51, CCDC39-AS1, EVA1C, ZNF213, ENSG00000229167, ENSG00000230946, PLIN4, ENSG00000257355, VSNL1, ENSG00000245526, HLA-Z,
AC090630.1, PTPN21, ENSG00000283618, MARCHF2, ADCK1, NFILZ, LOC124900883, DAPK2, ENSG00000215486, COPS7B, AC009831.1, LINC00642, RNU6-1219P, GGH, KANSL1L, AL031722.1, SMARCA5, SUGP1, MICALL2, QTMAN-AS1, MKKS, RAB3C, ENSG00000259702, ST7L, LOC105369885,
ENSG00000279334, GFOD2, AL590438.1, ENSG00000276048, AC008063.2, ENSG00000230538, MS4A5, ARMC10, QDPR, DOCK4, BCLAF1, DHX40, MRGPRF, HDC, AC091133.3, ENSG00000275515, ENSG00000146147, OR7G1, TC2N, AL445123.1, SCMH1, TRAV8-2, LRRC25, FGF12-AS2, MTND4P6,
JADE2, AL122034.1, DSP, GSK3B-DT, AC010326.3, LNPEP, OR2Q1P, GGNBP2, ENSG00000235351, MT-TS2, LOC107985532, SMG1P3, ETV7, SDK1, XXYLT1-AS1, PSMD14-DT, AC015712.1, CASP6, UBE2B, LINC00968, CT70, PNMA2, C1QTNF6, CD300LD-AS1, PLEKHG5,
ENSG00000276771, RABEP2, ATP23, KIF23-AS1, MN1, NRK, ENSG00000279488, CCL4, OSBPL10-AS1, ENSG00000224493, TMEM184C, MIR4252, AC010319.3, ALPK3, NAT16, ENSG00000273189, VANGL1, CISD2, ENSG00000218617, ENSG00000179342, HORMAD2, RN7SL353P, MPP7, ETS2, CSHL1,
LINC01802, LINC01305, SLFNL1, RPS10P1, UXT-AS1, LINC01210, RNU6-230P, ENSG00000234699, ENSG00000275015, ENSG00000235497, CSPG5, PRC1-AS1, AC087749.2, SLA, KRTAP2-3, LINC01013, ENSG00000272921, PRSS21, CILP, H3C1, RPL32P22, CEROX1, AC016722.1, ARHGEF6, MRPL16,
DPY19L2P4, C19orf47, ARPC1B, PSD, CCNJL, EIF1B, F8, ADGRA3P1, LBX2-AS1, EFNB3, GABARAPL1, VPS33B-DT, AC090229.1, ENSG00000258924, RNA5SP321, SBF2, KDM1A, LINC02613, CNBD2, ENSG00000282413, ENSG00000235021, DDX39B-AS1, ZNF789, ZNF529, UBR3,
MRPL13, SDR42E1, AC007389.5, CEND1, ENSG00000270726, MTUS1-DT, GPR183, ENSG00000260608, RNA5SP186, AFF4-DT, ENSG00000267426, SNCA, LINC01435, ENSG00000215094, SUV39H1, STON2, SNORA51, ENSG00000267147, ACTR6, CREB5, BSCL2, ZFHX3, MIGA1, C8orf48, AC010834.1,
ENSG00000228816, SNUPN, IDS, ENSG00000249209, SNHG8, PSMA6, KANK1-AS1, ENSG00000227406, CCDC77, SELENON, ENSG00000249996, PKNOX2-DT, MRPL4, ENSG00000265401, AP002505.1, SEC31B, ENSG00000258633, CNTNAP1, WNT7B, RPSAP31, LOC100128362, BTN3A2, CD99L2, SMU1, ENSG00000198211,
CADM1, ATF7, CCNC, ENSG00000251164, ATF6-DT, KCNQ3, DUT-AS1, HMGXB4, ENSG00000236176, AC019197.1, AL355596.1, ENSG00000258565, ENSG00000244619, SAMD12, PAIP1, ZNF786, MID2, RAVER1, ENSG00000248249, SLC26A8, CCDC25, NUP62CL, MT-ND2, SDC4, DUXAP1,
RN7SL418P, ENSG00000225797, MRRF, GP1BB, GALM, TPPP, LBX1-AS1, AC073263.2, CTSS, PJA2, HSF4, DCP1A, LETM1P1, GPR108, ENSG00000230337, ENSG00000228481, AC027682.5, ADCY9, ENSG00000232663, HNRNPUL1, AC125613.1, LOC100128059, RPL34-DT, CWF19L1, DEDD2,
HOXA3, TSPYL2, RFC3, LINC00606, AP3B2, SLC33A1, NLRP3, ELSPBP1, FCGRT, LRIG2-DT, AC001226.1, MEGF11, RALGAPA2, TRAJ37, ODF1, MYPOP, NT5DC1, ENSG00000004866, MIR3170, GJB7, KDM4D, TXNDC11, ENSG00000187762, ENSG00000238166, PTGIR,
ENSG00000279620, ENSG00000227398, AC078846.1, LTN1, TRBV7-3, C1orf141, COPS2, LOC645967, CTXN2, ENSG00000266604, TMEM41A, CACNA1S, AC027237.4, VAX2, TRDJ2, RNU2-51P, SRXN1, MSI2-AS1, UNCX, ARFGEF1, ENSG00000275361, STK25, AVPR1B, SLC25A1, LINC02257,
CA11, RN7SL108P, FLT1, RN7SKP175, HAMP, SLC2A2, EWSAT1, NIPAL2, H4C13, USP14, ENSG00000227766, AC113347.4, CIMIP2B, HYLS1, ENSG00000282097, AC005355.1, AC120498.9, ENSG00000232480, ZNF18, MYOZ2, MTCO1P9, BOLA3-DT, MRPL27, IL1B, FAM120B,
NPHP3-ACAD11, AC008569.1, ENSG00000174495, LOC107984970, MIR3659HG, PSMB2, RTL6, PCID2, AFMID, AC008700.1, OTX2, INO80B, PCGF3, F2R, ZDHHC14, TYRP1, CTSL3P, LINC02410, CLDN3, GCM2, SLC20A1, ENSG00000230428, ALDH1A2, RBAK, VRTN,
RNA5SP129, GPM6A, DTD2, PTPN18, ZNG1F, EEF1AKMT3, SLC22A1, ENSG00000249333, GTSF1, FLT3LG, AC023403.1, ARHGEF12, ENSG00000243930, CHAC1, RNA5SP96, CCSAP, FAM241A, SYT13, HIVEP1, AC009120.2, CXCL8, PPP2R2B, ENSG00000272305, ENSG00000273712, MEX3C,
TRDV1, KCNG1, CYBC1, MIR3074, CAPN15, AC130650.2, HLA-DMB, ENSG00000226767, TRAJ18, COX5BP2, MIR3150BHG, ENSG00000270604, IQSEC2, NUDT7, RPL37P19, IPCEF1, U2AF2, TIA1, RPLP1, LENG1, ENSG00000248117, SCN1B, MIR3197, MTCYBP31, MRPL21,
CEACAM21, POU2AF1, AL445190.1, NTAN1P3, TMEM141, GORAB-AS1, ZNF649, SCART1, LOC124900268, ZNF142, NRDC, DAZAP1, PDP1, IL12RB1, PSMA4, AC026202.2, MRPL50, LOC122539214, JMJD7, ENSG00000277694, ITK, ENSG00000274167, DNAH7, LOC102724624, ENSG00000280248,
ENSG00000228667, BLOC1S4, P2RX3, MAP3K10, TAP2, LINC03223, CATSPERG, MTCYBP18, LINC00504, TAX1BP1-AS1, BTRC, PNRC1-DT, FLRT2-AS1, ENSG00000248503, AC107884.2, TP53TG5, EBP, AC005606.2, LIMS1-AS1, TEAD1, ENSG00000223841, KIRREL3-AS3, EIF4H, NTHL1, LINC02454,
ENSG00000225510, IGSF8, AC015936.2, OXLD1, AC009118.3, NCBP3, SLC2AXP1, TOR1B, HBP1, IGHV3-76, RBX1, BCL11A, SLC47A1, GNA15-DT, TMEM237, MIR4729, AC080188.1, AC012170.3, TMEM178B, SHARPIN, AC007619.1, OS9, FNBP1, HCST, ENSG00000257763,
MRPS23, PLXNB1, ERCC8, ZNF300, PAPPA-AS1, TP53, GRM7, PLPP2, KRT16P3, NDUFA5, NBPF15, CXCL2, MRPS12, ATL2, SMIM10L2B, AXIN2, MIR4293, AP000997.3, ENSG00000234775, POLDIP2, TCHP, ENSG00000233871, KIAA0087, EFNB1, AFDN,
MIR451B, BTBD1, CKAP2-DT, AL049874.3, PHF19, SLC35D1, TMEM59, KBTBD3, MEIG1, AC026495.1, C1orf21, RIMKLA, ENSG00000237276, ID2-AS1, ENSG00000237352, AC025754.1, AC011495.3, ENSG00000274346, FLNB, ENSG00000270954, AC006372.2, NBPF14, RPS2P36, TXNRD1, TCEAL3,
PPP1R14A, COMMD3-BMI1, VAMP3, AL110115.1, FER1L4, ENSG00000255073, SNORA25, ENSG00000280270, AL138767.1, SIRLNT, PPP3CA, SPAG9, FRG1CP, MIR4435-2, TRA2B, VCP, GCAWKR, TRMT10BP1, ENSG00000224167, CFAP157, TRMT1, ENSG00000279253, LOC100128993, RPP38, NABP1,
ANAPC16, BEST1, EIF3G, LINC01239, RN7SL775P, ENSG00000225401, ENSG00000273151, CASC2, AC091271.1, KPNA7, AC016722.3, ENSG00000239256, ITPRID2, CA4, ZNF350, PTPA, KDELR1, SAP25, USP25, AQP10, CRELD1, TPI1P2, ADAMTS7P4, THTPA, HMGB1,
ENSG00000233396, CLPSL2, 5S_rRNA, AC093278.2, RNU6-678P, TMEM185B, LIMS1, MFF, PSMA3-AS1, TMEM200B, CCDC59, C1QTNF9B, LINC02981, CPA6, GTF3C6, PVT1, CASQ1, ENSG00000272931, LRRN4, FTLP10, HSP90AA1, STRAP, ZNF335, ENSG00000279405, ESAM,
PLPPR5-AS1, SH2D4A, TTC8, ATP13A1, ENSG00000251209, ENSG00000179082, ENSG00000258168, AC007378.1, TIMCC, SLX4, AL008635.1, PHLDA2, SURF6, AL161638.2, LOC124904116, AC010834.3, MAP4K2, RPL26P8, ENSG00000213871, AC243965.2, DCST2, AL360012.1, AZGP1, PPP1R27, ENSG00000241985,
USP46-DT, MIR124-3, MRPL17, CCN5, TULP1, SCRN1, C17orf58, MAGED1, FAM3C, MARCOL, KLHL22, USP20, RNA5SP410, SNAP91, LOC100422519, AC018442.2, AC087164.1, RBM8A, IZUMO1, MIR3976HG, CACNA1G, SULT1E1, ENSG00000253348, ENSG00000253981, ENSG00000260282,
MIR647, ENSG00000267146, SYT9-AS1, ENSG00000237137, RO60, TOR1AIP1, RNA5SP478, AC114401.1, ENSG00000200084, MIR27B, SNHG35, TTC6, LHX9, ENSG00000282995, GADD45G, ENSG00000280379, MIR6759, ACTG1P19, LOC124900376, PTCD2, UNC79, SLC22A2, USP8, ENSG00000256353, CEP350,
A2M-AS1, IGLV1-36, SNORA67, KIFC1, AC008050.1, AC005726.2, EMC1-AS1, CUL2, RDH13, AKR1D1, CXXC5-AS1, CENPNP1, MIR885, FNDC3A, AADACL3, FUT3, ENSG00000228750, CNIH1, MYOG, TNFRSF10A, KSR1, PPFIA3, MOXD2P, LOC105373974, ENSG00000133808,
EGFL7, ATP5PF, ENSG00000225746, E2F4, CTH, NAPEPLD, ENSG00000283533, NEDD4L, RMDN1, AC115989.1, AC109322.1, ENSG00000230021, ZFYVE19, ENSG00000274500, TMEM38A, ITGA2-AS1, FBXO34-AS1, PDE4D-AS1, RN7SL37P, FBXO28, DPP8, SHANK2-AS1, OLFML2A, ZNF768, AC124057.1,
SYT14, ERBB4, AL033504.1, SEH1L, MIR549A, GUSBP1, EXOC8, MAGEB1, MVB12A, ENSG00000279476, AC063979.2, HORMAD2-AS1, EEF1B2P3, CTNND2, AL137060.3, MIR1224, ENSG00000243864, ENSG00000254427, VPS13B, CELF1, RTN2, YAE1-DT, SYNPR, CISD3, CEP152,
AC025187.1, SNPH, RPS12P6, SNORD114-11, ENSG00000234962, GALNT13-AS1, AC012676.3, AL049597.2, LOC100419073, CLDN25, ENSG00000230739, AL356489.2, ARG2, VPS16, ENSG00000235848, TEX22, KLHDC7B-DT, LURAP1, ZNF850-DT, SSBP4, DCN, STARD5, CER1, SREK1IP1, ITPKA,
ENSG00000274086, SLC7A6, ANLN, ENSG00000272789, GP6, MB, AC116914.1, ENTHD1, ENSG00000272297, AC021979.2, WAS, LEMD1-AS1, CIMAP1C, ZNF787, RTL8C, AC009542.1, LNCOC1, CYRIA, PDAP1, ADAT2, EGR1, C9orf78, GDE1, CABIN1, TOX,
RN7SL745P, CAMK1D, RNA5SP160, RPS3P2, SNCAIP-AS3, ENSG00000261574, CSPG4, ENSG00000243802, LOC124900382, CXCL1, ENSG00000258675, ELOVL1, IKZF3, ENSG00000231547, ETV1, ENSG00000261886, ENSG00000278592, ENSG00000181355, NCR3, LINC01252, THOC7, FGF2, PADI2, PRELID3A, REC8,
MAGIX, LRG1, ENSG00000250725, SESN2, SOX12, AP001107.3, AC114271.1, CHCHD4, GCNT7, ADGRL1-AS1, ENSG00000267432, ARHGAP40, MT-ND4L, ENSG00000230201, AC068831.6, RNU6-520P, EFNA4, ENSG00000283396, MIR4740, PDLIM4, ENSG00000280035, TIRAP, ENSG00000229927, LIF-AS2, POM121L2,
SLAMF7, FAHD2B, AC027682.6, AC092953.2, ENSG00000240033, AP003119.1, KRT6B, ACRBP, BCKDHB, NICN1, LGR5, ENSG00000231471, RNU6-1300P, ENSG00000281656, PSG8-AS1, PVALEF, ZNF146, LEFTY1, AL162724.1, BTF3, DCUN1D2, ENSG00000253126, FANCG, ENSG00000282885, PHF10,
BMI1, LOC105376588, OTUD6B-AS1, SLAIN2, KCNAB3, GRIN2C, TACSTD2, ENSG00000254233, ENSG00000278987, SP1, RNU7-193P, OSM, AL136172.1, PERP, NCBP2L, ENSG00000236262, PIK3C2A, TRBV12-3, CDKN2C, MIR548H1, ENSG00000231699, ERVE-5, YLPM1, UBQLN1-AS1, ESRP1,
SCLT1, PUS7, TMEM263-DT, LOC100131465, MYD88, MRPS16, EOMES, KIAA0319, ATAD5, UGT1A4, KRTDAP, RRS1, TRAJ46, ZDHHC16, NDUFB3, TBC1D24, NEURL4, KCNK6, CAB39, TSC2, HCCS, CDC7, RHOC, CISD1, PPIAP51,
ENSG00000213443, ZFP57, ENSG00000270811, TRIDDENT, TMEM163, RNA5SP101, PCDHGB1, CERS6-AS1, ENSG00000262801, FASTKD5, ENSG00000254811, ZFP82, GDPD3, FRMD3-AS1, MT-TC, METTL1, LOC646012, SAA2-SAA4, AL158211.3, SLC6A7, PSG4, DOK6, TZMP1, AL391069.3, ENSG00000188459,
ENSG00000257906, ENSG00000265818, ENSG00000273004, MARK3, ACP1, FALEC, ENSG00000258636, MSRB2, METTL15, ENSG00000279939, AC010463.3, RPRM, ENSG00000234026, LTBP2, ENSG00000236550, STXBP4, PANK2, SETD1A, SNORA17A, ABCB5, ENSG00000225216, ENSG00000272741, MTATP6P26, KLHL9, ENSG00000280400,
MBD6, KIF15, GTSF1L, ENO1-AS1, TNFRSF12A, POLE4, ZNF805, LINC01748, ERMAP, CTCF, ZBTB43, MIR182, PGAP3, LINC01366, TAF1B, NFKB2, AP001619.2, GPATCH11, STAG1, GLYATL1, CDK17, ADGRE2, ZNF444, ZBTB26, OXNAD1,
ENSG00000236698, ENSG00000261439, ENSG00000214121, SDE2, CAMK1, STAT5B, S100B, ENSG00000237637, ENSG00000230046, ENSG00000256982, ANKHD1-DT, PCDH7, COL9A1, SGCB, RSPH1-DT, OR4A46P, Z97200.1, KATNB1, ZNF226, UBE2E2-DT, ARF6, SYNGR2, LOC105378242, SNORA73B, AC063919.1,
OR2M5, RNU6-178P, ZNF684, AC243829.2, PSD3-AS1, ENSG00000225193, RNF227, AC012073.1, DRG2, ENSG00000272989, ENSG00000174840, EMG1, ZUP1, KCNJ10, PANK1-AS1, SLC43A1, ENSG00000217801, H2AC25, PTGER2, VTN, AC135782.2, KCMF1, ENPP1, DCUN1D3, RSL1D1,
AC105105.3, FSD1, HNRNPF, LOC124905176, ENSG00000272933, TRRAP, TULP3, URGCP-MRPS24, METTL14, MAGEA12, PHF14, CDKN2B, ENSG00000279426, P2RX5, PRICKLE2-AS3, SLC5A3, LOC124900375, ZBTB7C, ENSG00000245662, PATL1, AXIN1, AC074050.2, OGFOD1, ENPP4, CDK11B,
EVX1, SLC41A2, AL592466.1, AC011479.3, ENSG00000276706, AC121338.2, STK33, BCAT2, CREBRF, ENSG00000231210, HS3ST1, MIR6801, CLIP2, ENSG00000249776, VN1R106P, EP300-AS1, LRRC4, LINC02971, RBIS, COPS9, ENSG00000267191, LPIN3, GABRQ, AL353803.5, ANXA6,
NEUROD4, ANPEP, ATP1A3, OR8G5, CYTH2, LOC100288208, UBE2Q2P11, SEMA7A, EVPL, AC004241.4, ATP8B2, HIVEP3, SMIM35, ENSG00000128692, AP000431.2, ENSG00000238279, KMT2E, PPIL6, RBM38, PLEKHG7, LGALS9B, MIR4664, ZMYND10, LOC124906209, BBLN,
ENSG00000187481, MTA2, TBXA2R, ZNF470-DT, RNF126P1, AC080013.6, DCAF1, PARD3B, CCDC136, ITGA2B, MIR4663, AC092431.1, SART3, KLF11, ANXA8, ATP6AP1-DT, WHAMM, INCA1, PRKAB2, TMEM97P1, CCDC122, LINC01547, CLPTM1, AC005046.1, MIR661,
RASL12, TMEM219, ZNF408, HYKK, CDC42EP2, RNF26, MECOM, PARGP1, GPN3, AC009093.6, ENSG00000244239, CALML4, SACK1H, LHFPL6, AC074029.3, FNDC5, ASB1, EHD3, CCT5P1, ENSG00000226284, RNU6-369P, ENSG00000279257, ENSG00000256591, ZNF143, RNU6-672P,
ENSG00000261487, ENSG00000257808, KRT7-AS, PLA2G4D, EPHX3, ENSG00000257767, SYT6, ENSG00000166272, MOV10, ENSG00000279363, AP002892.2, ENSG00000269026, PALB2, ADCY3, FAT4, FAM162A, EPHA1-AS1, AL390728.5, MMP20, AC091946.1, KBTBD8, C19orf48P, AC138811.1, ERP44, MIR548H2,
TCF4, B3GALT9, ENSG00000276067, SNHG20, AC092567.1, PROSER2-AS1, AUH, PRSS22, CSF3, ENSG00000181741, C1GALT1, ENSG00000278928, SERINC5, AC097532.2, ENSG00000271853, BRICD5, ITPA, ZNF79, GTF2H4, CMTM5, LOC107986951, KRT223P, PSTPIP2, PLD1, ARHGDIG,
ROR2, SNORA15, DNTTIP2, ENSG00000235042, TXNDC9P1, RGMB-AS1, HPGD, RPEL1, CSTA, GCOM1, OLMALINC, ENSG00000223398, AL109741.3, SPINT1, PSKH1, MIF4GD-DT, FAM181B, OVOL2, LINC01874, UBXN7-AS1, ENSG00000236136, ENSG00000249514, NINL, RPP30, ENSG00000235308,
KRTAP1-5, LIMS2, RHOD, LOC124907725, PPM1G, MIR5192, MIR491, ENSG00000236073, PLCB4, TRIM27, AC011456.1, SCX, NONO, SH3GL1, MBNL3, CPS1, G3BP1P1, HS3ST5, ITGA3, INTS11, ATP5MC3, RN7SKP134, CFAP74, NPB, USP42,
ZDHHC3, AL355870.1, AL731566.3, VCAM1, PAGE5, H2AZ2-DT, BRSK1, CAMSAP3, MYL11, CXCR6, RPS12P20, WNT11, AC005104.1, ARHGAP31, AC034102.3, GEMIN6, EIF3A, TAF12, SNX5, CDK8, ATP2A2, CD59, ST6GALNAC3, SBNO2, NECAB2,
HADHB, AC011005.4, MIR6500, ANTXRL, LILRP2, UROS, BCDIN3D, ENSG00000270714, DCTPP1, CUTA, NRAS, HPSE, RELA, ENSG00000221514, PSME2, TMPRSS9, STAT2, CLCA4, TPTE2-AS1, SCN8A, RPAP2, ZSWIM6, MROH6, ENSG00000260571, TRPM2,
ENSG00000217825, RPS17P6, UEVLD, ZNF630, MIR191, PFKP, C1QTNF9, ENSG00000272282, ENSG00000271430, FOXC1, AL355306.2, CFAP69, RPS13P8, ENSG00000263748, STPG1, NLGN1, CCAR1, ENSG00000278962, SMAP2, LCIIAR, U47924.2, NEMP2-DT, LRIG1, PLCXD2, EEF1A1,
RGS7BP, TTLL11, DLG1, AGBL4-AS1, ENSG00000267082, ATPSCKMT, ENSG00000228801, TRAPPC2L, SCAND3-AS1, GPR180, AC115619.1, ENSG00000226440, MAP4K3, SLC25A39, MACO1, FEZF1-AS1, ENSG00000243479, RNF126, CT66, SCARNA4, FLJ16779, TXK, SLC6A2, CHST13, PRIM1,
GAPVD1, PMPCA, AGO2, NACC2, ENSG00000237643, GGACT, SERPINB13, DHRS9, LINC00974, TCL1A, MVB12B, LOC284788, ENSG00000258773, ST3GAL4, HSPA6, LINC00473, YPEL1, PKD1-AS1, MIR3143, TONSL, LINC01365, NSRP1P1, AC017002.1, CIB4, FLNA,
RN7SL413P, DCHS2, ZNF570, ANKS1B, SEMA4A, ARMC5, ENSG00000279901, SIGLEC12, VAMP4, RNVU1-2A, AL121772.2, CARMIL1, AL139824.1, RNF145, PLEKHO2, FAM151B-DT, TRBV10-1, RNU6-789P, MIR1284, ZNF284, AL359551.1, EPB41L4A, HDAC7, MIR4783, LOXL1-AS1,
ANKRD55, ENSG00000233189, ENSG00000267315, ACSM1, ENSG00000214035, ATE1, HPX, ENSG00000242771, CD46, GRIK4, TRBJ2-1, TPBG, LINC02226, AC009630.3, WFDC10A, KCTD21, ENSG00000255014, TMEM222, H3C11, ENSG00000230515, PIWIL2, NFATC2IP-AS1, HRC, ENSG00000226944, SNORD35B,
SRGAP3-AS2, PRKAR2B, AL512770.1, ENSG00000228420, LINC01526, ENSG00000239793, LINC01707, C2orf42, RNU6-1004P, FUT6, KBTBD11, ENSG00000267760, ZNF717, REPS2, ENSG00000252211, TRIM37, GNPAT, ILKAP, NRF1, HAGLR, PDIA5, ENSG00000260018, MCM3, ELMO3, LRSAM1,
PROKR1, ENSG00000267375, KCNN1, ENSG00000228426, CRIM1-DT, AC004263.1, LIX1L-AS1, ENSG00000264057, CNOT4, PLEKHG3, ZNF442, ENSG00000243307, ZNF461, CHTOP, ENSG00000177173, ENSG00000278678, ENSG00000254554, WAPL, OR7E14P, MAFG, TAF7, ENSG00000256678, GOLM1, EGR3, SLC22A10,
DRAM2, RFC5, RPL35A, SLFN12L, IL1A, TMC8, BDKRB2, RPS21, ERI3, VPS13C, GTF2IP1, AC010983.1, ZNF607, TAB1, JAKMIP1, FCRL3-AS1, PRLR, ENSG00000275871, MIR365BHG, ENSG00000235685, ENSG00000279719, PMF1, TSNAX-DT, SDHA, ENSG00000280193,
PRELID1, LRRC52-AS1, AC138028.6, NOM1, AP000355.1, GLIDR, ENSG00000254670, EVX1-AS, ENSG00000241383, VOPP1, KAT7, SMC4, MYO16, REXO4, ARHGAP24, COL4A2, TIGD7, YIPF1, SLC37A2, ENSG00000253172, PKP3, TTBK1, AC044849.1, RNU1-93P, IGHV1-14,
ENSG00000229539, ENSG00000231525, ENSG00000279691, ENSG00000235908, DYRK3-AS1, RPS6KL1, FGA, ATP10A, ZNF710-AS1, AL132765.2, DOK5, GRB2, ZFHX4-AS1, ACKR4, ENSG00000253477, IGFBP4, MIPEPP3, ENSG00000224415, CENPQ, OSGIN1, MTBP, FZD6, ENSG00000250629, ENSG00000279799, ZMIZ1
